Gene list: Marburg hemorrhagic fever
Species: Homo sapiens
Database: Enrichr library Rare Diseases GeneRIF ARCHS4 Predictions
Set type: genes associated with a disease
Resource: https://www.ncbi.nlm.nih.gov/gene/about-generif

Genes (200):
CD274, ARHGAP31, MMP14, EMILIN2, GNS, LGALS1, CMKLR1, CTSD, PLXND1, APOE, CCR1, TPD52L2, NAGLU, TOM1, ACP2, PVR, LACC1, RAB35, HMOX1, PLEKHM2, FCGRT, OLFML2B, ANXA5, SNX9, GM2A,
SLAMF8, GRINA, SDF4, S100A11, MYOF, TMEM51, SLC15A3, SEMA6B, MAN2B1, DRAM1, MYO1E, ICAM1, SRXN1, ZDHHC5, TREM2, PPIF, RAB7B, CTSA, IL1RN, ENG, PSAP, IGF2R, NIBAN2, RP11-295K3.1, STAB1,
NCEH1, RAB5C, CSF1R, NINJ1, AMPD3, PI4K2A, RNASE1, LILRB4, LILRB5, MAPKAPK2, USP12, TNIP1, CCR5, LAMP1, PIK3R5, RELB, FNDC3B, SPSB1, METRNL, TRIM25, MMP19, FLVCR2, CD163, MMP9, VSIG4,
CXCL16, FTH1, TNFAIP2, KCNJ5-AS1, TNS3, CYFIP1, IL13RA1, CLEC5A, SOD2, SLC39A7, TPP1, UBTD1, TMEM127, SLC49A3, MYO9B, PTPN1, SIGLEC1, GPR84, CYP27A1, HEXA, MOB3C, INSIG1, NPC2, SLC37A2, PXDC1,
SRC, SQSTM1, PLD3, C3AR1, IFI30, PILRA, ZC3H12A, SIGLEC9, C1QA, LGMN, SLC36A1, LAP3, P2RY6, LACTB, SLC16A3, EHD4, GBA1, TRIP10, PDCD1LG2, WDR1, TBC1D2, CD14, ABCD1, MSC, TPRA1,
LY96, RNF19B, SIRPA, RAB20, GAA, CAPG, TSPAN4, SCPEP1, NPL, CHMP4B, CTSB, FUCA1, CYBB, SQOR, TICAM1, MGAT1, EHD1, TYMP, SDC4, CEBPB, BCL3, C1QC, CTSZ, PLEKHO2, OSGIN1,
CCL2, ZNFX1, ACP5, SERPINB8, KCNK13, APLP2, CREG1, IER3, FPR3, PKD2L1, PLA2G7, PPARD, IFNGR2, HEXB, ADAM9, IRAK2, FOLR2, CCRL2, RGL1, SEC61A1, FTL, ABHD12, VAC14, CD63, CTSH,
NFKBIE, LHFPL2, PFKFB3, PLAUR, MS4A4A, MSR1, B4GALT5, CD68, CTSL, THBD, MVP, ARHGEF11, NUCB1, NECTIN2, GPNMB, ITGB5, SLCO2B1, ADAP2, CYP1B1, SPHK1, TMBIM1, ATP13A3, FAM20C, GRN, NR1H3
